response to copper ion
Danio rerio, Gene Ontology annotations

Any process that results in a change in state or activity of a cell or an organism (in terms of movement, secretion, enzyme production, gene expression, etc.) as a result of a copper ion stimulus.

Identifier: GO:0046688
Synonyms: response to copper
Parent terms: is a response to metal ion
Aspect: biological process
Evidence codes: IDA direct assay; IEA electronic annotation; IMP mutant phenotype

Genes annotated directly (10):
- cat (catalase): acts upstream of or within, IDA PMID:17855494
- nt5e (5'-nucleotidase, ecto (CD73)): acts upstream of or within, IDA PMID:17499414
- slc11a2 (solute carrier family 11 member 2): acts upstream of or within, IDA PMID:18987288
- slc31a1 (solute carrier family 31 member 1): acts upstream of or within, IDA PMID:18987288
- mt2 (metallothionein 2): acts upstream of or within, IDA PMID:18987288 | involved in, IEA
- atp6v0d1 (ATPase H+ transporting V0 subunit d1): acts upstream of or within, IMP PMID:19008952
- entpd1 (ectonucleoside triphosphate diphosphohydrolase 1): acts upstream of or within, IDA PMID:17499414
- slc40a1 (solute carrier family 40 member 1): acts upstream of or within, IDA PMID:18987288
- entpd2b (ectonucleoside triphosphate diphosphohydrolase 2b): acts upstream of or within, IDA PMID:17499414
- entpd2a.2 (ectonucleoside triphosphate diphosphohydrolase 2a, tandem duplicate 2): acts upstream of or within, IDA PMID:17499414
